FAM19A2
Homo sapiens, miEAA, NPInter mature

microRNAs (10):
- hsa-miR-143-3p
- hsa-miR-216a-3p
- hsa-miR-34a-3p
- hsa-miR-34c-5p
- hsa-miR-3681-3p
- hsa-miR-433-3p
- hsa-miR-449a
- hsa-miR-449b-3p
- hsa-miR-4770
- hsa-miR-6088
